GO term: myeloid cell differentiation
Species: Danio rerio
Database: Gene Ontology annotations
Description: The process in which a relatively unspecialized myeloid precursor cell acquires the specialized features of any cell of the myeloid leukocyte, megakaryocyte, thrombocyte, or erythrocyte lineages.
Identifier: GO:0030099
Parent terms: is a cell differentiation; part of hemopoiesis
Child terms with annotated genes: myeloid leukocyte differentiation (33); thrombocyte differentiation (12); erythrocyte differentiation (83); megakaryocyte differentiation (1); platelet formation (2); myeloid cell development (60)
Aspect: biological process
Evidence codes: IEA electronic annotation; IEP expression pattern; IGI genetic interaction; IMP mutant phenotype

Genes annotated directly (15):
- akap10 (A-kinase anchoring protein 10): acts upstream of or within, IMP PMID:25010335
- cebp1 (CCAAT/enhancer binding protein (C/EBP) 1): acts upstream of or within, IMP PMID:19275935
- csf3a (colony stimulating factor 3 (granulocyte) a): acts upstream of or within, IMP PMID:24128862
- ikzf1 (IKAROS family zinc finger 1 (Ikaros)): acts upstream of or within, IMP PMID:36496511
- kdm6bb (lysine demethylase 6B b): acts upstream of or within, IGI with spi1b, ZFIN:ZDB-MRPHLNO-180706-1 PMID:29378332; IMP PMID:29378332
- nbeal1 (neurobeachin-like 1): involved in, IEA
- nbeal2 (neurobeachin-like 2): involved in, IEA
- ncoa2 (nuclear receptor coactivator 2): involved in, IMP PMID:18295965
- npas4l (neuronal PAS domain protein 4 like): acts upstream of or within, IGI with ZFIN:ZDB-GENO-120220-7 PMID:22132109; IMP PMID:22132109
- runx1 (RUNX family transcription factor 1): acts upstream of or within, IMP PMID:19275935; IGI with ZFIN:ZDB-GENO-120220-7 PMID:22132109
- satb1b (SATB homeobox 1b): acts upstream of or within, IMP PMID:25010335
- spi1b (Spi-1 proto-oncogene b): acts upstream of or within, IMP PMID:19275935; IMP PMID:20424185; IMP PMID:21079149; IMP PMID:22493295; 1 more
- tal1 (T-cell acute lymphocytic leukemia 1): involved in, IEP PMID:16210319
- tet2 (tet methylcytosine dioxygenase 2): acts upstream of or within, IMP PMID:34588613
- tmem88a (transmembrane protein 88 a): acts upstream of or within, IMP PMID:23072875

Further genes annotated to more specific terms (130):
- jagn1b (jagunal vesicle mediated transporter 1b)
- egln1b (egl-9 family hypoxia inducible factor 1b)
- ufl1 (UFM1-specific ligase 1)
- rpl27 (ribosomal protein L27)
- adnpb (activity dependent neuroprotector homeobox b)
- mpl (MPL proto-oncogene, thrombopoietin receptor)
- ptenb (phosphatase and tensin homolog B)
- smad1 (SMAD family member 1)
- hbba2 (hemoglobin, beta adult 2)
- sec23b (SEC23 homolog B, coat complex II component)
- rasa3 (RAS p21 protein activator 3)
- rbpms (RNA binding protein, mRNA processing factor)
- rgs18 (regulator of G protein signaling 18)
- cdin1 (CDAN1 interacting nuclease 1)
- cfap251 (cilia and flagella associated protein 251)
- epb41b (erythrocyte membrane protein band 4.1b)
- npc1 (Niemann-Pick disease, type C1)
- hmgcs1 (3-hydroxy-3-methylglutaryl-CoA synthase 1 (soluble))
- kdsr (3-ketodihydrosphingosine reductase)
- gp9 (glycoprotein IX platelet)
- bdh2 (3-hydroxybutyrate dehydrogenase 2)
- brd4 (bromodomain containing 4)
- clpxa (caseinolytic mitochondrial matrix peptidase chaperone subunit Xa)
- klf1 (KLF transcription factor 1)
- ash2l (ash2 like, histone lysine methyltransferase complex subunit)
- egln1a (egl-9 family hypoxia inducible factor 1a)
- gpr183a (G protein-coupled receptor 183a)
- tpma (alpha-tropomyosin)
- pdcd2 (programmed cell death 2)
- epoa (erythropoietin a)
- efna2a (ephrin A2a)
- adnp2a (ADNP homeobox 2a)
- stat5a (signal transducer and activator of transcription 5a)
- mastl (microtubule associated serine/threonine kinase-like)
- ncoa4 (nuclear receptor coactivator 4)
- smim1 (small integral membrane protein 1)
- klf3 (KLF transcription factor 3)
- jagn1a (jagunal vesicle mediated transporter 1a)
- melk (maternal embryonic leucine zipper kinase)
- nlrc3l (NLR family, CARD domain containing 3-like)
- csf1ra (colony stimulating factor 1 receptor, a)
- sumf1 (sulfatase modifying factor 1)
- arhgef3 (Rho guanine nucleotide exchange factor 3)
- rpl35 (ribosomal protein L35)
- dock4a (dedicator of cytokinesis 4a)
- numbl (NUMB like endocytic adaptor protein)
- irf2bp2a (interferon regulatory factor 2 binding protein 2a)
- ddx41 (DEAD-box helicase 41)
- phf8 (PHD finger protein 8)
- nrros (negative regulator of reactive oxygen species)
- wnt5b (wingless-type MMTV integration site family, member 5b)
- trim33 (tripartite motif containing 33)
- myb (MYB proto-oncogene, transcription factor)
- csnk2b (casein kinase 2, beta polypeptide)
- hbba1 (hemoglobin, beta adult 1)
- chd7 (chromodomain helicase DNA binding protein 7)
- brd3a (bromodomain containing 3a)
- ism1 (isthmin 1)
- adnpa (activity dependent neuroprotector homeobox a)
- rnf145b (ring finger protein 145b)
- arhgef12a (Rho guanine nucleotide exchange factor 12a)
- alas2 (5'-aminolevulinate synthase 2)
- zbtb11 (zinc finger and BTB domain containing 11)
- hif1al (hypoxia inducible factor 1 subunit alpha, like)
- ada2b (adenosine deaminase 2b)
- atp5if1b (ATP synthase inhibitory factor subunit 1b)
- pak4 (p21 protein (Cdc42/Rac)-activated kinase 4)
- slc25a38a (solute carrier family 25 member 38a)
- nemp1 (nuclear envelope integral membrane protein 1)
- tp53 (tumor protein p53)
- thpo (thrombopoietin)
- klf6a (KLF transcription factor 6a)
- hdac9b (histone deacetylase 9b)
- smarca1 (SNF2 related chromatin remodeling ATPase 1)
- sbds (SBDS ribosome maturation factor)
- tyrobp (transmembrane immune signaling adaptor TYROBP)
- batf (basic leucine zipper ATF-like transcription factor)
- slc40a1 (solute carrier family 40 member 1)
- hbae5 (hemoglobin, alpha embryonic 5)
- cul4a (cullin 4A)
- sf3b1 (splicing factor 3b, subunit 1)
- ptpn9a (protein tyrosine phosphatase non-receptor type 9a)
- cdan1 (codanin 1)
- tnfrsf11a (tumor necrosis factor receptor superfamily, member 11a, NFKB activator)
- atp5if1a (ATP synthase inhibitory factor subunit 1a)
- abcb10 (ATP binding cassette subfamily B member 10)
- gata2a (GATA binding protein 2a)
- prdm12b (PR domain containing 12b)
- cicb (capicua transcriptional repressor b)
- si:ch1073-75o15.3 (si:ch1073-75o15.3)
- dok2 (docking protein 2)
- ago2 (argonaute RISC catalytic component 2)
- smoc2 (SPARC related modular calcium binding 2)
- slc25a38b (solute carrier family 25 member 38b)
- flvcr1 (FLVCR choline and heme transporter 1)
- xpr1b (xenotropic and polytropic retrovirus receptor 1b)
- ncor1 (nuclear receptor corepressor 1)
- ak3 (adenylate kinase 3)
- actr2b (actin related protein 2b)
- nfil3 (nuclear factor, interleukin 3 regulated)
- rps15a (ribosomal protein S15a)
- slc48a1b (solute carrier family 48 member 1b)
- hemgn (hemogen)
- tcta (T cell leukemia translocation altered)
- epob (erythropoietin b)
- cdc73 (cell division cycle 73, Paf1/RNA polymerase II complex component, homolog (S. cerevisiae))
- prdm15 (PR domain containing 15)
- elavl1a (ELAV like RNA binding protein 1a)
- smarcd2 (SWI/SNF related BAF chromatin remodeling complex subunit D2)
- lmo2 (LIM domain only 2 (rhombotin-like 1))
- srp54 (signal recognition particle 54)
- wasla (WASP like actin nucleation promoting factor a)
- srpra (SRP receptor subunit alpha)
- vap (vascular associated protein)
- gata2b (GATA binding protein 2b)
- ptena (phosphatase and tensin homolog A)
- mms22l (MMS22-like, DNA repair protein)
- pir (pirin)
- epas1a (endothelial PAS domain protein 1a)
- arhgef12b (Rho guanine nucleotide exchange factor 12b)
- csf1rb (colony stimulating factor 1 receptor, b)
- smad9 (SMAD family member 9)
- slc7a7 (solute carrier family 7 member 7)
- sptb (spectrin, beta, erythrocytic)
- brf1b (BRF1 general transcription factor IIIB subunit b)
- kmt2a (lysine methyltransferase 2A)
- usb1 (U6 snRNA biogenesis 1)
- hscb (HscB mitochondrial iron-sulfur cluster cochaperone)
- mims2 (mitochondrial inner membrane structural 2)
- sfxn4 (sideroflexin 4)
